Organism: Homo sapiens
Source: ChEA3, ARCHS4 co-expression library
Content: the 300 genes whose expression follows the factor's most closely across public RNA-seq samples

Co-expressed genes (300):
CRIPTO, TERF1, SALL4, L1TD1, USP44, ZIC2, SINHCAF, POLR3G, ZFP42, HELLS, LSM12, PHC1, SKIL, IDH1, MSH2, CXADR, DPPA4, SNRPN, NANOG, CRIPTO3, CNMD, DNMT3A, TRIM71, SET, VSIG10,
PAICS, BAG4, AASS, ANP32E, LDHB, VRTN, EIF2S3, NPM1, G3BP1, AK4, BCAT1, SLC16A1, BNIP3P17, SLC7A3, ABHD12B, ANKRD18CP, BEND3, PAFAH1B2, EIF4E, PSMB5, LIN28A, SALL2, C13orf42, DCP2, PSAT1,
ENAH, LIN28B, DNMT3B, TLK1, ELOVL6, IGF2BP1, HSP90AB1, XRCC5, ZNF121, HHLA1, TMTC3, MORF4L1, NAE1, RBPMS2, ZNF286A, NASP, NLGN4X, UGP2, THRAP3, TRIM59, H2AZ1, MAD2L1, B3GNT7, APELA, SERINC5,
CSE1L, MFAP2, SEMA6A, CD24, FZD7, RRP15, PRDX3, VASH2, RAN, RPL39L, CDC123, SSB, TIMCC, HSPD1, JADE1, PSIP1, DCAF13, SRP9, SEPHS1, SKIDA1, CBX5, ILF2, CECR2, NAA15, DNA2,
GULP1, SKA3, WDHD1, MRPL42, ADAMTS19, CPSF3, IGF2BP3, GTF2E1, CYP2S1, HLA-DPB2, SUMO1, AEBP2, ZNF732, EEF1E1, PARPBP, ACVR2B, PPAT, HNRNPA1, PDHB, PRDM14, CNOT9, LRAT, PTBP2, BARD1, LARP7,
MCM3, PSMD11, PSMA2, FAM117B, MIS18A, ZIC3, WNK3, SUPT16H, TMEM41B, DNAJA2, NANOGP8, TCF7L1, CCNC, EIF4EP2, ZSCAN10, AGO1, ADH5, ROR1, SNRPD1, GINS1, PRPF40A, CSNK2A2, CCNG1, TMEM97, SUMO2,
QSER1, NUDT15, PRTG, SHISA2, BIRC5, KNOP1, HESX1, HAUS1, HMGB3, GINS2, ZNF738, CCT8, ZIC5, ACAT2, ZNF93, NUP107, MAPK1IP1L, ARID3B, JARID2, CHEK1, GJC1, HDAC2, TMEM33, SEMA3A, MTPAP,
EFNA5, CCDC138, PHACTR2, FKBP3, TMX1, SLC39A10, ANOS1, BUB1B, CA14, TTK, PSMA3, ADSL, NUP43, MTF2, EPHA1, GMNN, FDFT1, ADD2, CENPU, ZWILCH, TBL1XR1, CDC6, BUB1, PSMA4, TGIF2,
GGCT, BLM, HMGB1, KPNA2, TMEM167A, MRPL39, APEX1, CHP1, CCNB1, PPP1CB, MMS22L, RBBP4, CSTF1, SRSF3, TCEAL8, MAK16, ORC1, VRK1, DHX33, ZNF281, MDH1, EXOSC8, FAM234B, RAD54B, LYPLA1,
FRAS1, SRSF6, RPL3P2, CDC7, UBE2V2, MRPS9, SFRP1, DGKK, UBE2N, TET1, DLGAP5, MSH6, UGT3A2, RPP30, PAK1IP1, RAP2C, ORC3, HNRNPH1, RFC3, ESRP1, FANCL, DCUN1D4, ZNF814, SAAL1, ATIC,
DEPDC1B, MTA3, ABRACL, ZNF826P, SMC3, NUP35, WDR12, DCPH1, LOC102724560, EIF3M, SSBP1, PARD6B, RAD51AP1, SNRPF, CENPK, OIP5, CCNB2, YWHAE, SRSF10, PAWR, GET1P1, OSTC, PIMREG, BUB3, LRRN1,
GDI2, ZNF90, FAM124A, ERVMER34-1, SKA1, TMEM170A, CACUL1, CKS1B, PSMD14, KIF20B, DFFA, CLDN6, IPO5, DTL, SLC25A5, BRCA2, SDF4, LARS1, KLHL23, GPR176, BCCIP, IGDCC4, CHEK2, ZMYND8, UBE2G1

Transcription factor: NR6A1 (nuclear receptor subfamily 6 group A member 1)
